Organism: Drosophila melanogaster
Source: Alliance of Genome Resources curated wild-type expression

Genes expressed here (5):
- cv-2 (crossveinless 2): (pupal stage P6, RNA in situ) PMID:20036230
- Mkp3 (Mitogen-activated protein kinase phosphatase 3): (pupal stage, RNA in situ) PMID:15704110
- cv-c (crossveinless c): (pupal stage P6, RNA in situ) PMID:23555308
- Mad (Mothers against dpp): (pupal stage P6, immunohistochemistry) PMID:15936330
- dpp (decapentaplegic): (pupal stage, in situ reporter) PMID:23707261; (pupal stage P6, in situ reporter) PMID:16423512

Further genes annotated to more specific terms (25):
- shg (shotgun)
- Delta (delta)
- Ten-m (Tenascin major)
- nrm (neuromusculin)
- kni (knirps)
- ds (dachsous)
- ChAT (Choline acetyltransferase)
- sc (scute)
- Gr28b (Gustatory receptor 28b)
- dpr1 (defective proboscis extension response 1)
- per (period)
- neur (neuralized)
- arm (armadillo)
- ac (achaete)
- knrl (knirps-like)
- dpy (dumpy)
- nocte (no circadian temperature entrainment)
- nan (nanchung)
- aos (argos)
- klu (klumpfuss)
- smid (smallminded)
- Gr28a (Gustatory receptor 28a)
- rl (rolled)
- Psn (Presenilin)
- rho (rhomboid)

Structure: longitudinal vein
A wing vein that runs proximal to distal.
Identifier: FBbt:00047212
Parent terms: is a wing vein
Child terms with annotated genes: costal vein (3); wing vein L1 (9); wing vein L2 (7); wing vein L3 (17); wing vein L4 (9); wing vein L5 (8); radial vein (4)
